Chalcone CTD 00005621
Homo sapiens, Enrichr library DSigDB

Set type: genes related to a drug: targets, kinase assay hits, perturbation signatures and literature links
Resource: http://tanlab.ucdenver.edu/DSigDB/DSigDBv1.0/

Genes (13):
- ABHD5 (abhydrolase domain containing 5, lysophosphatidic acid acyltransferase)
- CASP3 (caspase 3)
- CASP8 (caspase 8)
- CASP9 (caspase 9)
- HNF4A (hepatocyte nuclear factor 4 alpha)
- IDH1 (isocitrate dehydrogenase (NADP(+)) 1)
- MYC (MYC proto-oncogene, bHLH transcription factor)
- PARP1 (poly(ADP-ribose) polymerase 1)
- PLIN1 (perilipin 1)
- PLIN5 (perilipin 5)
- POLI (DNA polymerase iota)
- TDP1 (tyrosyl-DNA phosphodiesterase 1)
- VDR (vitamin D receptor)
